Organism: Homo sapiens
Source: ChIP-Atlas target genes
Method: ChIP-seq peaks within 1 kb of the transcription start site, averaged over public experiments; at most 1,000 genes are listed

Genes ranked by mean peak score (373):
MTRNR2L2, NECTIN2, MTRNR2L8, OR52E8, SERPINB12, TMEM98, PMVK, RAB11FIP4, NGFR, ARID3C, CARD11, ACTN2, TSN, PHOX2A, MYMK, SNX16, OCA2, LRRC3C, CPQ, TBC1D3L, TBC1D3I, TBC1D3H, TBC1D3G, TBC1D3D, CSTF1,
AURKA, RGPD2, RGPD1, TBC1D3K, TBC1D3E, TBC1D3C, TBC1D3, VWA5B1, QRFPR, BCL6, ADRB3, ZFP36, OR2T7, RPL23, PCDHB5, OR4Q2, STS, DNAJB7, MIF, ACE2, RBM4, TNIP1, SNX32, TSHZ2, WFIKKN2,
TTC39C, TBC1D3F, PPARG, EPN1, LEKR1, LCNL1, ZNF285CP, WFDC5, SH3BGR, LCA5L, ARHGAP23, HSCB, CHEK2, SLC3A1, ZNF358, CNOT6, ZNF607, SRF, RFLNA, NFASC, PPFIBP2, LDLRAD4, OR10H4, NCR3LG1, WIPF3,
GSN, DMTF1, CCDC149, IQCH, AAGAB, OSR2, TAF6, CNPY4, CALHM4, NCOA6, LMTK3, RPL19, MTMR12, MFSD1, ERICH4, MXRA8, CNOT3, ESPNL, NAV2, PITPNM2, HOXB13, TMEM69, GPBP1L1, TP53BP1, STX16,
ZFYVE26, LRRC59, OR1I1, LGR6, ACACA, STAC2, SMURF1, STOM, SRP9, OR52J3, GIPR, POU4F1, MTHFD1, KPNA4, CALM2, FOXS1, FAM24B, NOM1, MINK1, NXPH1, SLC25A44, MARK4, SLPI, PRKAG2, FDX2,
ATP5PD, TIPARP, SNRPN, MRPS17, HOXB1, TXNL1, LRFN3, FBLL1, SCRT2, MIEN1, B4GALT3, TRPC4AP, IL20RB, VPS16, PCED1A, B4GALT5, GPR4, BCL3, ZNF579, KLK5, EFCAB13, TMEM273, ZNF841, PTGES2, LGI4,
IL1R2, EFNA4, OR51I2, ZNF385A, OPA1, CAMK2N2, HDAC2, ZNF792, KCNJ14, COPS7B, GJA5, CNOT9, RNF170, HOOK3, B4GALT7, TMEM183BP, ZBTB20, TATDN1, SERPINA9, POLE4, NDUFB9, EBI3, ARSF, HOXB5, LRP2,
LONRF3, COL6A1, PLAC9, CACNB1, APEX2, SLC38A1, HRH1, ENHO, APCDD1L, CLMP, NDUFS2, ELOVL5, ADAMTS4, PPP1R1B, MS4A8, TCP11, GGT5, SH2D3C, RFX1, COPG2, TNFSF9, GBA1, ICAM5, CAPG, HHAT,
CDC5L, GRM6, GORASP2, ADA, CPNE6, DLEC1, SH3BP5L, SCAMP5, POLD1, LRRCC1, DDX46, TEX9, TRIM74, TRIM73, PAGR1, NHLH2, TTK, NPEPPS, LRRC14B, TRH, TBXA2R, SLC24A1, INTS14, ZNF865, COXFA4L2,
MLLT6, DRC8, CSGALNACT2, ABL1, SEMA3G, ZBTB6, PTPRN, MTRNR2L10, MC3R, ILDR1, GOSR1, TTLL6, CALB1, NPHS1, NPEPL1, G0S2, EVI2B, CST9, ZMYND12, TGFB3, PPCS, CCDC30, ARFGEF2, OR10H3, ABCC3,
SUPT5H, OR6V1, GHSR, ZNF668, ZNF646, RFX7, PTPN7, MYH11, SLCO2B1, FCRL6, DLGAP1, HPCAL1, APPBP2, ALDH9A1, TMEM108, SERINC2, PRSS22, C9orf153, HOXD11, GPSM3, EBAG9, DHRS9, CLECL1, TBCB, REPS2,
POLR2I, GPR135, GCSAML, DHDDS, LOXL3, AFF4, SLC8A2, RNFT1, PPAN-P2RY11, PPAN, PNMT, LOC100130520, CD300H, RAB31, KRTAP8-1, ADAMTS2, NRG1, HAL, SPDYE14, SPDYE10, TMEM97, SAP30L, MEIS3, CNGA4, WWP1,
BRINP3, HEATR1, CEACAM5, ATAD3C, SLC19A2, SIGIRR, MRGPRG, FGF22, TNRC6B, GALK2, CELF4, SLC11A2, SH2D3A, PLCXD1, GPR83, ZNF37A, KLK14, PLIN4, MINDY3, LMO3, LLGL1, HSD17B4, BMPR1B, TNNT1, BPTF,
ZIM2, PON2, PEG3, LOC643802, ARID5B, TGFB2, CSNK2A1, OR2J2, SYT3, GTF2H4, ZNF773, TNF, RBFOX2, GATAD2B, SLC22A13, ZNF211, EFHC1, DEFB4A, SCN1B, NCDN, KIAA0319L, OR10A3, SLC45A2, HERC2, AMZ2,
FASN, EGFR, VEGFA, FOXM1, TFF3, ACTA2, MYC, FOXO1, ANGPT2, MMP2, SPRY2, CDH1, PEAK1, PAQR3, ILK, SLC4A7, RECK, PADI2, NOTCH1, NISCH, MUCL1, CAV1, BCL2L11

Factor: ERBB2 (erb-b2 receptor tyrosine kinase 2)
